Organism: Schizosaccharomyces pombe
Source: Gene Ontology annotations
Aspect: biological process
Evidence codes: IMP mutant phenotype

Genes annotated directly (2):
- myo52 (myosin type V): involved in, IMP PMID:23051734
- myo51 (myosin type V): involved in, IMP PMID:23051734

GO term: formin-nucleated actin cable assembly
The aggregation, arrangement and bonding together of a set of components to form a formin-nucleated actin cable. A formin-nucleated actin cable is an actin filament bundle that consists of short filaments organized into bundles of uniform polarity, and is nucleated by formins.
Identifier: GO:0070649
Synonyms: formin-nucleated actin cable formation
Parent terms: is a parallel actin filament bundle assembly; is a formin-nucleated actin cable organization
